ZNF610 (zinc finger protein 610)
Homo sapiens, ChEA3, ARCHS4 co-expression library

Content: the 300 genes whose expression follows the factor's most closely across public RNA-seq samples

Co-expressed genes (300):
U2AF2, ATXN7L3, ZNF713, UPF1, SZRD1, APH1A, ISY1-RAB43, HDGF, NOP9, MOGS, CHMP4B, BLTP2, TCF23, NFE2L1, MINK1, TUBA1A, HNRNPL, FAM120A, NACC1, RAB35, GANAB, PBX2, INPPL1, NELFB, PRPF19,
PPP6R1, PPP1R9B, TAOK2, FAM221A, LRRC59, TLN1, ZBTB8B, EIF4G1, ZDHHC15, FLII, MYH9, NPFFR1, BAG6, CENPB, IZUMO2, RAD23B, PRKCSH, OR7D2, NUCB1, SUPT6H, PRRC2A, SH3BP5L, MRPS17P1, NREP, HCAR1,
PPP5D1P, KIR3DX1, MGAT4B, TRAF7, SMG5, ZNF793, HIRA, GCN1, KDM5C, ARF3, MLLT11, HNRNPUL1, RAB1B, EHBP1L1, WDR1, ZNF665, GNB1, SSBP2, AKT1, TMEM259, PKD1L2, ZDHHC5, CATSPERG, LHFPL5, SNRNP70,
EEF2, LASP1, ZNF891, CAPNS1, CLUH, DAZAP1, RNFT2, CSNK1G2, INTS1, ZNF674, LRRC49, PRR19, SDF4, SBF1, TMEM105, DVL1, SEPTIN9, HNRNPUL2-BSCL2, TRIM73, LAMP1, ZNF598, PSPN, HNRNPUL2, ZNF99, SPATA6L,
ERF, CTDNEP1, DNAJC5, ZBTB7B, SART1, CA5A, CFAP92, PLEKHM2, ARHGDIA, ACTN4, ZNF19, FAM227A, TMEM68, GLYR1, PRKACA, P4HB, AP4S1, ATP1A4, OGFR, PCDHGA8, ZNF626, NEURL4, ZNF382, ZNF774, KIF6,
RAB5C, WSB1, EFCAB6, ZNF738, PCDHA9, IGHD1-1, IGHD1-14, IGHD1-20, IGHD1-26, IGHD1-7, IGHD1OR15-1A, IGHD1OR15-1B, IGHD2-21, IGHD4-11, IGHD4-17, IGHD4-23, IGHD4-4, IGHD4OR15-4A, IGHD4OR15-4B, IGHD5-12, IGHD5-18, IGHD5-24, IGHD5-5, IGHD5OR15-5A, IGHD5OR15-5B,
IGHD6-13, IGHD6-19, IGHD6-25, IGHD6-6, IGHD7-27, IGHVIII-22-2, TRBD1, TRDD1, TRDD2, TRDD3, NMTRS-TGA3-1, ZBTB8A, TRIM60P10Y, ELOCP4, TMEM266, ZNF716, SMARCD2, YBX1, IGHD3OR15-3A, IGHD3OR15-3B, PCNX3, TSPY21P, TRIM25, CIC, ELOCP13,
SLC39A7, UBTF, KRTAP5-14P, PICALM, MTND3P3, SP1, ANAPC2, YWHAEP2, CDC42BPB, TRIM28, DCAF15, GSTA4, TKT, ZNF556, FBRS, INF2, IGHD2OR15-2A, IGHD2OR15-2B, HDLBP, MAZ, TSPY16P, SCAF1, LINC02210, ATP1A1, NUGGC,
TFE3, GNB2, MFN2, RPS6KA4, ACTG1P9, DNM2, SRRM2, ELF4, KCTD19, DZANK1, CARM1, RAPGEF1, TSLIG3C, FOXL2NB, CHPF2, STMN1, FLNA, GALR1, CCDC90B, SBNO2, PTGES3L, PAAF1, IGF2R, SCRIB, ELOCP9,
PLEKHD1, CDY8P, GATAD2A, FAM168B, MORN3, MAPKAPK2, PES1, NIM1K, SOX11, ZNF568, METTL6, MOGAT3, PLCB3, ZNF677, AMD1P4, ZNF843, ESRRA, PTPA, PNPLA6, IPO7, TLE5, STPG1, KLF13, PKM, COX18,
F2RL3, PIEZO1, OLA1P3, MCF2L2, IRAK1, MTA2, NOMO2, PPP3R1, PCDHB1, ARHGEF11, SKI, ACBD7, DRAXIN, MTND4P30, SOX4, EIF3B, YKT6, ANKRD52, MTND3P20, PDZD7, LMNB2, MLEC, PDCD6IPP2, ACTR2, CERS2,
CATIP, UBE2Q2P2, RPAIN, ZNF737, MARK2, ZNF865, ANXA11, SANBR, SEC61A1, ATAT1, SF3A1, SENP3, IFT22, VARS1, ZC3H7B, GNAI2, INCENP, KLF16, GTF2IRD2, SLC4A2, FAM153CP, ZNF566, MSN, PACSIN2, IQGAP1
